Organism: Homo sapiens
Source: CellMarker 2.0
Tissue: Intestine
Condition: Small Bowel Adenocarcinoma

Marker genes (1):
- CDX2 (caudal type homeobox 2): experiment (PMID 32066859)

Cell type: Intestinal cell, Intestine, Small Bowel Adenocarcinoma
Papers: PD-L1 in small bowel adenocarcinoma is associated with etiology and tumor-infiltrating lymphocytes, in addition to microsatellite instability. Modern pathology : an official journal of the United States and Canadian Academy 2020 (PMID 32066859)
